# HP_UNUSUAL_STOMATITIS

Organism: Homo sapiens
Source: MSigDB 2026.2.Hs, Human Phenotype Ontology

Unusual stomatitis

Members (49):
IL17RC, CARMIL2, IL6, CCR1, TLR4, TICAM1, FASLG, IL12A, HYOU1, TCIRG1, TLR8, IFNGR1, MVK, STK4, C4A, RIN2, DCLRE1C, HLA-DQB1, UBAC2, MEFV, RNF125, IL10, CLPB, WDR1, STAT4,
NCF4, IL12A-AS1, RNU2-2, FAS, IKZF2, SEC61A1, NLRP12, KLRC4, HLA-B, TOP2B, ORAI1, NLRP3, HLA-DQA1, IL23R, NOD2, CASP10, GFI1, RORC, ERAP1, CEBPE, SRP19, ELANE, PRKDC, MALT1

Exact source: HP:0020342
